negative regulation of interleukin-17 production (GO:0032700)
Homo sapiens, miEAA, GO Annotations indirect mature

microRNAs (160):
hsa-miR-130a-3p, hsa-miR-4273, hsa-miR-1275, hsa-miR-4525, hsa-miR-1260b, hsa-miR-4665-5p, hsa-miR-6838-5p, hsa-miR-630, hsa-miR-4645-3p, hsa-miR-16-5p, hsa-miR-7-1-3p, hsa-miR-6739-3p, hsa-miR-193b-3p, hsa-miR-6756-5p, hsa-miR-3658, hsa-miR-4477a, hsa-miR-3666, hsa-miR-495-3p, hsa-miR-15a-5p, hsa-miR-5680, hsa-miR-148b-3p, hsa-miR-4659b-3p, hsa-miR-362-3p, hsa-miR-92a-2-5p, hsa-let-7i-5p,
hsa-miR-519a-3p, hsa-miR-625-5p, hsa-miR-181b-2-3p, hsa-miR-146a-5p, hsa-miR-27a-3p, hsa-miR-211-5p, hsa-miR-3202, hsa-miR-409-3p, hsa-miR-146b-5p, hsa-miR-22-5p, hsa-miR-3182, hsa-miR-4698, hsa-miR-203a-3p, hsa-miR-221-5p, hsa-miR-6825-5p, hsa-miR-188-3p, hsa-miR-490-3p, hsa-miR-6751-5p, hsa-miR-942-5p, hsa-miR-497-5p, hsa-miR-21-5p, hsa-miR-4742-3p, hsa-miR-5688, hsa-miR-759, hsa-miR-4682,
hsa-miR-608, hsa-miR-6752-5p, hsa-miR-3692-3p, hsa-miR-506-5p, hsa-miR-526b-5p, hsa-miR-4694-3p, hsa-miR-3614-3p, hsa-miR-519b-3p, hsa-miR-29b-3p, hsa-miR-519d-3p, hsa-miR-4738-3p, hsa-miR-1260a, hsa-miR-103b, hsa-miR-519c-3p, hsa-miR-1-3p, hsa-miR-8073, hsa-miR-6077, hsa-miR-215-5p, hsa-miR-6803-5p, hsa-miR-4690-3p, hsa-miR-7156-5p, hsa-miR-4308, hsa-miR-8485, hsa-miR-526b-3p, hsa-miR-6766-5p,
hsa-miR-106b-5p, hsa-miR-125a-5p, hsa-miR-130b-3p, hsa-miR-382-5p, hsa-miR-4279, hsa-miR-96-5p, hsa-miR-148a-3p, hsa-miR-17-5p, hsa-miR-3941, hsa-miR-20b-5p, hsa-miR-7845-5p, hsa-miR-6869-5p, hsa-miR-6875-3p, hsa-miR-181a-5p, hsa-miR-16-1-3p, hsa-miR-135a-3p, hsa-miR-5692a, hsa-miR-31-5p, hsa-miR-6842-5p, hsa-miR-301b-3p, hsa-miR-6755-3p, hsa-miR-302a-5p, hsa-miR-24-3p, hsa-miR-603, hsa-miR-195-5p,
hsa-miR-6835-5p, hsa-miR-548x-5p, hsa-miR-454-3p, hsa-miR-5010-5p, hsa-miR-548g-3p, hsa-miR-615-3p, hsa-miR-548aj-5p, hsa-miR-7-5p, hsa-miR-6081, hsa-miR-26b-5p, hsa-miR-4445-5p, hsa-miR-4284, hsa-miR-548f-5p, hsa-miR-222-5p, hsa-miR-301a-3p, hsa-miR-548g-5p, hsa-miR-140-3p, hsa-miR-4659a-3p, hsa-miR-93-5p, hsa-miR-633, hsa-miR-10a-5p, hsa-miR-6868-5p, hsa-miR-6511a-3p, hsa-miR-4798-3p, hsa-let-7b-5p,
hsa-miR-2116-5p, hsa-miR-5685, hsa-miR-378j, hsa-miR-4705, hsa-miR-765, hsa-miR-329-3p, hsa-miR-520h, hsa-miR-15b-5p, hsa-miR-335-5p, hsa-miR-4651, hsa-miR-106a-5p, hsa-miR-4719, hsa-miR-922, hsa-miR-4472, hsa-miR-3680-5p, hsa-miR-125b-1-3p, hsa-miR-892c-5p, hsa-miR-20a-5p, hsa-miR-4533, hsa-miR-424-5p, hsa-miR-210-3p, hsa-miR-6839-5p, hsa-miR-7106-5p, hsa-miR-3156-3p, hsa-miR-4447,
hsa-miR-6779-3p, hsa-miR-192-5p, hsa-miR-4295, hsa-miR-4303, hsa-miR-4677-5p, hsa-miR-520g-3p, hsa-miR-6511b-3p, hsa-miR-7110-5p, hsa-miR-1468-3p, hsa-miR-7-2-3p
